Organism: Homo sapiens
Source: ChEA3 tissue library, retina
Content: genes co-expressed with the factor in samples of this tissue

Co-expressed genes (300):
HPD TEKT5 AC007325.2 IGFALS RP11-235D19.4 MGP FGF16 COL9A3 PRRX1 KL PRODH PLAC9 TNNC1 RP11-666A20.3 CXCL12 TSPAN10 PTGDR SULF1 UBL4B HPGD SELENOM DDIT4L C17orf107 COL14A1 LRCOL1
ITPKB SLC22A31 RP11-468E2.6 CDX1 PPDPFL BCAM SCARB1 RPL39P40 COL8A2 LGALS3BP FCGRT IGHV1-24 SPNS2 CTD-2206G10.2 PTGDS RP4-717M23.2 AEBP1 RCN3 OGN ACOX2 IFNL3P1 DPP7 FMOD KLHDC7A FGFR3
GAS2L1P1 ADAMTSL4 RPL37P15 ASPG BAIAP2 FIBIN TMEM139 SLC29A4 MFRP GSTP1 CPZ ITGB4 KLK11 HSPB3 NPAS1 PLTP ALDH4A1 SDHDP6 RAPSN PI16 MYH14 WFS1 IL21 GAL3ST2 LMF1
CADM4 PLK5 GDF1 TPRN TRIM47 CLDN3 C4A GLYATL3 ARHGEF3 HAND2 MAN1C1 COL9A2 CPVL ODAM LCN10 DOK7 RENBP TXNDC11 BBLN GAS2L1P2 FGFR2 PYGM CLDN19 TMEM151A SLC7A8
PLCD1 SGK1 FZD8 CDKN1C KCNJ8 ISLR IL33 PITX2 TGFB3 GSX2 BAIAP2L2 MEDAG SNRPGP3 TMEM205 SELENBP1 BSG ECRG4 IDH2 CYP27A1 PF4V1 ALX4 CLIC3 PMP22 BMP5 CYP2W1
ADAMTSL2 PIP5K1C RP11-934B9.3 DIRAS3 ERF SFTPD LHX2 OXT OLFML3 TNFRSF14 PRSS41 GSN CLIC6 VMO1 ZNF280A SMARCE1P5 SLC35D3 KCNQ1 TYR RPL30P10 BOC SLC9B2 TMEM125 LHFPL6 TIMP3
SLC4A4 SLC24A5 ZNF511-PRAP1 KCNQ4 FOLR1 TNXB TCEA1P3 CDH3 PENK SLC16A8 LRRN2 CA4 SLC4A2 CYTL1 SLC7A4 AC090505.5 PLD3 UNC13D PGAM2 KLK12 PGR KRT19 RP11-586K12.13 SSH3 TPD52L1
CSF1R GHDC TRPV4 ARMC8P1 RPL13AP17 PRSS33 NUDT14 ASAP3 NUCB1 LSR CERS1 SLC45A2 ISOC2 GBGT1 SFRP5 RP11-788M5.3 PLIN4 RPRM NAGLU PHETA2 DNAJC4 PPFIBP2 CRB3 TOMM20P3 GEM
C2CD4D MAN2B1 TOM1 ALG12 ST3GAL4 RP11-369J21.13 SLC44A4 SNTA1 SGCA PMEL METRNL ZMYND15 CDH19 CNPY3 TSPAN15 GDPD5 SERPINF2 HSPB7 DSC1 ABCD1 LINC02572 STIM1 CDHR5 PPP1R14A UGP2
SPINT1 TMEM59 AGA GPR143 ITGA8 NHERF1 CDO1 SMIM1 SLC2A1 SDF2L1 BMP4 PAK4 PLXNB3 NYX MT-CO1 ATP5MC1P3 RTP4 TNFSF13 FOXC1 AJ239318.1 RP11-220H4.2 ABCA2 REEP5 ASB12 SOX10
CES1 BGN NPC2 RP11-357E16.1 RILP ARSA AGTRAP CYB5R2 COL20A1 NFIX PDPN CIC TUBB4A LNX2 MYBPH TMEM255A PAK6 SLC26A7 TMEM86A SREBF1 ATP5F1EP1 OGDH TMEM191A SHISA5 TRAV28
BIRC7 TEX2 CTSO G6PC3 TUBA8 RP11-494O16.3 GPAA1 PDLIM3 SEMA3B TIMP1 MMP15 PDK2 HBZP1 AQP1 CA9 FBLN5 TMEM88 ATRAID HACL2 CBX3P7 PLEKHG3 SIL1 MSGN1 SLC5A6 UPK3B

Transcription factor: GSC (goosecoid homeobox)
